NFE2 (Homo sapiens): relations recorded in curated interaction databases

NFE2 interacts with ATF4 (IntAct/BioGRID) [PMID 23661758]; ATF7 (IntAct) [PMID 20102225]; BTRC (IntAct/BioGRID) [PMID 25416956]; CREB3L1 (BIND) [PMID 12805554]; CREB5 (BIND) [PMID 12805554]; CREBBP (BioGRID/HPRD) [PMID 11154691]; CREBZF (BIND/IntAct) [PMID 12805554, 20102225]; ELF5 (IntAct/BioGRID) [PMID 20211142]; FGFR3 (IntAct) [PMID 32814053]; GALT (BioGRID) [PMID 33961781]; GLE1 (IntAct) [PMID 32814053]; GSN (IntAct) [PMID 32814053]; HMGN1 (IntAct/BioGRID) [PMID 20211142]; ITCH (BioGRID) [PMID 11318614, 18718448]; KAT2B (BioGRID) [PMID 15572685]; MAFF (HPRD) [PMID 8107826]; MAFG (BIND/IntAct/BioGRID/HPRD) [PMID 9150357, 9166829, 12805554, 20102225]; MAFK (BIND/HPRD) [PMID 8355703, 12805554]; MAPK8 (BioGRID) [PMID 19966288]; NEDD4 (BIND/BioGRID/HPRD) [PMID 9305852]; NFE2L1 (IntAct) [PMID 20102225]; NFE2L2 (BIND/IntAct/BioGRID/HPRD) [PMID 12805554, 23661758]; NFE2L3 (BIND/IntAct/BioGRID) [PMID 12805554, 20102225, 23661758]; PEX14 (HPRD) [PMID 11863372]; PHYHIP (IntAct/HPRD) [PMID 16169070].
NFE2 interacts with RPS27A (DIP) [PMID 19966288]; SCAND1 (IntAct/BioGRID) [PMID 20211142]; SPRED1 (IntAct) [PMID 32814053]; SSX5 (IntAct/BioGRID) [PMID 20211142]; TXN (BioGRID) [PMID 21988832]; UBA52 (DIP) [PMID 19966288]; UBB (DIP) [PMID 19966288]; UBC (IntAct/DIP) [PMID 19966288]; UBE2I (BioGRID) [PMID 16287851]; WWP1 (HPRD) [PMID 9753456]; YAP1 (BIND/BioGRID/HPRD) [PMID 9305852].
NFE2 is in a complex with ATF4 (IntAct) [PMID 14681455, 23661758, 28186491, 28566324]; ATF7 (IntAct) [PMID 14681455, 20102225, 23661758, 28186491].